Cell type: Oligodendrocyte precursor cell, Middle temporal gyrus
Species: Homo sapiens
Database: CellMarker 2.0
Cell Ontology: CL:0002453
Papers: Conserved cell types with divergent features in human versus mouse cortex. Nature 2019 (PMID 31435019)
Tissue: Middle temporal gyrus
Condition: normal

Marker genes (4):
- COL20A1 (collagen type XX alpha 1 chain): experiment (PMID 31435019)
- OLIG2 (oligodendrocyte transcription factor 2): experiment (PMID 31435019)
- PDGFRA (platelet derived growth factor receptor alpha): experiment (PMID 31435019)
- PRRX1 (paired related homeobox 1): experiment (PMID 31435019)
